Organism: Homo sapiens
Source: Rat Genome Database disease ontology annotations
Evidence codes: EXP inferred from experiment; IAGP association of genotype and phenotype; IDA direct assay; IEP expression pattern; IMP mutant phenotype; ISO sequence orthology; ISS sequence or structural similarity

Genes annotated directly (114):
- NGF (nerve growth factor): EXP from CTD PMID:24244623; IEP PMID:19169037
- AIF1 (allograft inflammatory factor 1): ISO PMID:17035944
- MIR100 (microRNA 100): EXP from CTD PMID:25758243
- TLR4 (toll like receptor 4): ISO PMID:16849506; ISO PMID:20844472
- BDKRB1 (bradykinin receptor B1): IEP PMID:20448019
- AXL (AXL receptor tyrosine kinase): ISO PMID:11290560
- ALOX5AP (arachidonate 5-lipoxygenase activating protein): onset, ISO PMID:14733414
- ESR1 (estrogen receptor 1): EXP from CTD PMID:20962747
- SPP1 (secreted phosphoprotein 1): disease progression, ISO PMID:20720406
- IL10 (interleukin 10): EXP from CTD PMID:10910440
- FN1 (fibronectin 1): disease progression, IEP PMID:20484935
- VEGFA (vascular endothelial growth factor A): treatment, IDA PMID:15195119
- IL1RN (interleukin 1 receptor antagonist): IDA PMID:22241891; ISO PMID:21304992
- ACE (angiotensin I converting enzyme): ISO PMID:19164508
- FAS (Fas cell surface death receptor): EXP from CTD PMID:21880982 | treatment, ISO PMID:9466307
- ITGA3 (integrin subunit alpha 3): ISO PMID:19662603
- CPB2 (carboxypeptidase B2): ISO PMID:18612543
- SCGB1A1 (secretoglobin family 1A member 1): IDA PMID:18558621
- APOE (apolipoprotein E): ISO PMID:21801865
- GDNF (glial cell derived neurotrophic factor): treatment, IMP PMID:22105543
- SERPINE1 (serpin family E member 1): treatment, IMP PMID:12897205
- CNDP1 (carnosine dipeptidase 1): IAGP PMID:20851293
- AGT (angiotensinogen): EXP from CTD PMID:11459117 | disease progression, ISO PMID:15888567
- PLA2G7 (phospholipase A2 group VII): IEP PMID:8730430
- TNFRSF1B (TNF receptor superfamily member 1B): ISO PMID:15841213; ISO PMID:22449555 | treatment, IEP PMID:23400706
- IL6 (interleukin 6): EXP from CTD PMID:9403216
- ANXA5 (annexin A5): ISO PMID:11271515
- CCL7 (C-C motif chemokine ligand 7): EXP from CTD PMID:10385480; ISO PMID:11157384
- CFH (complement factor H): ISO PMID:17344423
- ALB (albumin): EXP from CTD PMID:17161813
- PTK2B (protein tyrosine kinase 2 beta): IEP PMID:11774117
- IFNG (interferon gamma): EXP from CTD PMID:1825860; IEP PMID:21546865; ISO PMID:22495297
- CCL2 (C-C motif chemokine ligand 2): EXP from CTD PMID:10385480
- MAPK1 (mitogen-activated protein kinase 1): ISO PMID:20203158
- POMC (proopiomelanocortin): EXP from CTD PMID:4368615
- SMAD1 (SMAD family member 1): ISO PMID:15591053
- CXCL8 (C-X-C motif chemokine ligand 8): EXP from CTD PMID:10910440
- CX3CR1 (C-X3-C motif chemokine receptor 1): ISO PMID:10432400; ISO PMID:14605272
- NOTCH2 (notch receptor 2): IAGP from ClinVar
- LAMB2 (laminin subunit beta 2): IAGP from ClinVar PMID:25741868
- MMP3 (matrix metallopeptidase 3): IEP PMID:15034162; ISO PMID:23224597
- ADM (adrenomedullin): EXP from CTD PMID:15063164; ISO PMID:16735801; ISO PMID:20431304
- CCL1 (C-C motif chemokine ligand 1): EXP from CTD PMID:10385480; ISO PMID:11157384
- CSF1 (colony stimulating factor 1): IEP PMID:11477167
- NPPA (natriuretic peptide A): IEP PMID:12654066
- CXCR3 (C-X-C motif chemokine receptor 3): EXP from CTD PMID:12517959
- VCAM1 (vascular cell adhesion molecule 1): IEP PMID:18574676
- IL2RA (interleukin 2 receptor subunit alpha): EXP from CTD PMID:10910440
- DES (desmin): EXP from CTD PMID:20962747
- FCGR3A (Fc gamma receptor IIIa): ISO PMID:19050295
- COL4A3 (collagen type IV alpha 3 chain): ISO PMID:11158397
- EP300 (EP300 lysine acetyltransferase): IEP PMID:17125594
- PDGFD (platelet derived growth factor D): ISO PMID:21866094
- MPO (myeloperoxidase): ISO PMID:17267745 | disease progression, IEP PMID:19238910
- TLR2 (toll like receptor 2): ISO PMID:16849506
- CX3CL1 (C-X3-C motif chemokine ligand 1): ISO PMID:14605272
- CD59 (CD59 molecule (CD59 blood group)): ISO PMID:7523753
- ITGAM (integrin subunit alpha M): ISO PMID:19752320
- PLCE1 (phospholipase C epsilon 1): IAGP from ClinVar PMID:25741868
- BCL2L11 (BCL2 like 11): ISO PMID:10576740
- IL1R1 (interleukin 1 receptor type 1): ISO PMID:17500042
- CCL5 (C-C motif chemokine ligand 5): EXP from CTD PMID:10385480
- MIR10B (microRNA 10b): EXP from CTD PMID:25758243
- F2 (coagulation factor II, thrombin): IDA PMID:17519558; IEP PMID:15164604
- KLKB1 (kallikrein B1): IEP PMID:2173275
- TF (transferrin): severity, IEP PMID:22607047
- IL18 (interleukin 18): EXP from CTD PMID:18462998
- THBD (thrombomodulin): IAGP from ClinVar
- JUND (JunD proto-oncogene, AP-1 transcription factor subunit): EXP from CTD PMID:18443593
- PDGFB (platelet derived growth factor subunit B): treatment, ISO PMID:11316849
- MS4A1 (membrane spanning 4-domains A1): ISO PMID:7538648
- WT1 (WT1 transcription factor): EXP from CTD PMID:20962747
- TPO (thyroid peroxidase): IDA PMID:8393543
- IL2 (interleukin 2): EXP from CTD PMID:10910440
- FCGR2B (Fc gamma receptor IIb): IAGP PMID:19640933
- GJA5 (gap junction protein alpha 5): ISO PMID:22945766
- LTC4S (leukotriene C4 synthase): ISO PMID:7827126
- CCL4 (C-C motif chemokine ligand 4): EXP from CTD PMID:10385480
- PPARG (peroxisome proliferator activated receptor gamma): EXP from CTD PMID:11318962
- FBN1 (fibrillin 1): ISO PMID:16282705; ISO PMID:16395273
- ALOX15 (arachidonate 15-lipoxygenase): ISO PMID:7967345
- APOL1 (apolipoprotein L1): IAGP from ClinVar PMID:20635188
- CFI (complement factor I): IAGP from ClinVar PMID:24036952; ISS from MouseDO
- C1QA (complement C1q A chain): susceptibility, IAGP PMID:8840296
- C3 (complement C3): ISO PMID:11950907
- MTHFR (methylenetetrahydrofolate reductase): IAGP PMID:22111818
- AGTR2 (angiotensin II receptor type 2): ISO PMID:19139720
- COL4A4 (collagen type IV alpha 4 chain): IAGP from ClinVar PMID:25741868
- ACP5 (acid phosphatase 5, tartrate resistant): IAGP from ClinVar PMID:21217752
- PTAFR (platelet activating factor receptor): treatment, ISO PMID:1668710
- TBXAS1 (thromboxane A synthase 1): ISO PMID:10560941
- WDR19 (WD repeat domain 19): IAGP from ClinVar PMID:23683095
- FOS (Fos proto-oncogene, AP-1 transcription factor subunit): ISO PMID:11880336 | treatment, ISO PMID:31821871
- TNF (tumor necrosis factor): EXP from CTD PMID:10910440
- C6 (complement C6): ISO PMID:10807586
- ELANE (elastase, neutrophil expressed): ISO PMID:19752320
- ITGB3 (integrin subunit beta 3): IEP PMID:11051455; ISO PMID:8083378
- PRF1 (perforin 1): ISO PMID:17622272
- CCL3 (C-C motif chemokine ligand 3): EXP from CTD PMID:10385480; ISO PMID:18941245
- ITGB1 (integrin subunit beta 1): ISO PMID:19662603
- COL4A5 (collagen type IV alpha 5 chain): IAGP from ClinVar PMID:17576681
- TNFRSF1A (TNF receptor superfamily member 1A): disease progression, IEP PMID:20525973 | treatment, IEP PMID:23400706
- CLCN5 (Cl-/H+ antiporter 5): IAGP from ClinVar; IAGP from ClinVar PMID:25741868
- INF2 (inverted formin 2): IAGP from ClinVar PMID:25741868
- ITGB2 (integrin subunit beta 2): ISO PMID:15277234; ISO PMID:19752320
- GAS6 (growth arrest specific 6): ISO PMID:11290560
- PARP1 (poly(ADP-ribose) polymerase 1): severity, ISO PMID:19454727
- IL1B (interleukin 1 beta): EXP from CTD PMID:10910440
- NPHS1 (NPHS1 adhesion molecule, nephrin): EXP from CTD PMID:11337370; IAGP from ClinVar PMID:25741868
- CD163 (CD163 molecule): IEP PMID:26339412
- LTBP1 (latent transforming growth factor beta binding protein 1): ISO PMID:16282705
- CFD (complement factor D): EXP from CTD PMID:14675043
- FCGR2A (Fc gamma receptor IIa): ISO PMID:19050295
- IL1A (interleukin 1 alpha): ISO PMID:10469263

Further genes annotated to more specific terms (257):
SGPL1, PON1, NUP205, SPRY2, ZXDC, CASP9, LAPTM5, RHOA, SLC43A3, CAT, LGALS1, CEP290, CSF1R, SREBF2, IL17A, HLA-DQA1, C7, CDK2, FOXF1, HPSE, SYNPO, SPARC, LRPAP1, GNAQ, PPARA,
AGTR1, CUBN, INPP5E, HLA-DPB1, MYH9, MERTK, MYO9A, VWF, COL4A1, BBS7, MIR193A, CD44, DEFA5, NOS2, LAIR1, LCN2, NPPB, NPHS2, IGF1R, FOXM1, NR4A1, STAT1, C1QB, SLC26A3, HR,
PLAU, RNLS, CCN2, LHFPL2, RAPGEF1, CD40, CD80, MPV17, ANGPT2, HLA-DQB1, XPO5, CORO1C, C2, COQ2, MED28, CD14, TSLP, VAV3, CXCR1, PDE5A, HSPB1, PF4, SDCCAG8, SYK, CLU,
MAN2B1, PIAS1, TLR9, RGS2, GPR183, TRIM8, HLA-DRB1, ACE2, BAX, PFN1, REN, ITGB4, EDN1, EYA1, CRB2, STAT6, CMAS, SRGAP1, SLIT2, CHGA, FCGR3B, MUC20, OTUB1, JAG1, KIF15,
EGF, PMM2, FABP1, MBL2, DGKE, ABCA1, CFHR3, PODXL, AURKB, A2M, TCTN2, MAGI2, ANLN, VSIG4, SELE, AGER, ADD2, PCNA, APOA1, TNFAIP2, CDKN1B, MIR125A, LMX1B, PAX2, ITGA8,
MT-TY, RAP1GAP, JAK1, TMEM63C, MME, MMP14, MTR, NQO1, STAT4, B4GALT1, MMP9, MMP1, FAT1, AVIL, APOC3, DDX41, IL13, MAPK14, MS4A6A, TLR8, PDSS2, MIF, ACTN4, CCR5, SERPING1,
SNRPE, PDCD1, PTPRU, MYH10, SOX18, TLR6, APOL5, MAP3K5, COL1A1, TGFBR2, C1QC, HBEGF, FCAR, SLC34A1, PTGER3, NUP107, CCR1, SELL, CCL11, ADD1, SLC2A1, RPGRIP1L, PPP3CB, GADD45G, TNFSF13B,
TNFSF13, ZMPSTE24, BCL2, CD40LG, MT-TL1, CTLA4, CD274, NPHP1, SERPINB7, CFHR5, ACKR1, CFHR1, TNFRSF11B, CPLANE1, SHH, PPP3CA, TRPC6, GP6, MAPK8, HADHB, HAVCR1, ARHGAP24, FGFR1, PTGER2, MMP12,
MTOR, COQ8B, CEP120, UMOD, MIR146A, DUSP1, REG1A, LRP2, SCARB2, TLR1, ACSM3, TIMP1, BBS2, CRP, ACTA2, CCL17, TLR7, WAS, TLR5, ESR2, CD2AP, CDKN1A, LPL, CCR6, ACTR3,
TGFB1, PKD1, MMP2, ADAM10, MYOC, ST6GALNAC2, PRC1, LIPC, NPHP4, GAA, CFB, CXCL12, IL4, CARD9, STAT3, SELP, CCL20, PLEKHA7, ITGA4, SMARCAL1, NR3C1, TNFSF14, NUP93, CXCR2, MIR20A,
PTGS1, F5, MYO1E, SHC1, CCL22, VLDLR, XCL1

Disease: glomerulonephritis
A nephritis that causes inflammation of the glomeruli located in kidney.
Identifier: DOID:2921
Synonyms: Bright disease
Parent terms: is a nephritis; is a Glomerular Diseases
Child terms with annotated genes: glomerulosclerosis (133); lupus nephritis (54); lipoid nephrosis (7); membranous glomerulonephritis (31); acute proliferative glomerulonephritis (18); IgA glomerulonephritis (88); rapidly progressive glomerulonephritis (18); anti-basement membrane glomerulonephritis (53); mesangial proliferative glomerulonephritis (51); immune-complex glomerulonephritis (1); C1q Deficiency (3)
